Organism: Drosophila melanogaster
Source: Alliance of Genome Resources curated wild-type expression

Genes expressed here (1):
- fru (fruitless): (adult stage, in situ reporter) PMID:38295797

Structure: adult fruitless vMS13 neuron
Adult fruitless neuron with its cell body located in the ventral mesothoracic neuromere (Lillvis et al., 2024). Its ventral nerve cord arbors are mainly in the ipsilateral anterior mesothoracic neuromere (Lillvis et al., 2024). It crosses the midline and ascends to the brain on the contralateral side (Lillvis et al., 2024). There is one of these cells on each side (Lillvis et al., 2024).
Identifier: FBbt:00053050
Synonyms: fru-vMS13
Parent terms: is a mesothoracic neuron; is a fruitless expressing neuron; is a adult ascending neuron; is a adult VNC neuron
